P-type manganese transporter activity
Rattus norvegicus, Gene Ontology annotations

Enables the transfer of a solute or solutes from one side of a membrane to the other according to the reaction: ATP + H2O + Mn2+(in) = ADP + H+ + Mn2+(out) + phosphate.

Identifier: GO:0140613
Parent terms: is a manganese ion transmembrane transporter activity; is a P-type ion transporter activity; is a ATPase-coupled monoatomic cation transmembrane transporter activity
Aspect: molecular function
Evidence codes: IEA electronic annotation; ISO sequence orthology; ISS sequence or structural similarity

Genes annotated directly (2):
- Atp2c1 (ATPase secretory pathway Ca2+ transporting 1): enables, ISS; IEA; ISO
- Atp2c2 (ATPase secretory pathway Ca2+ transporting 2): enables, ISS; IEA; ISO
